# Monkeypox virus Zaire-96-I-16 D15L (gene: D15L)

Organism: Homo sapiens
Source: Enrichr library Virus-Host PPI P-HIPSTer 2020
Set type: human proteins that interact, or are predicted to interact, with a virus or viral protein
Resource: http://phipster.org/

Genes (82):
- ARHGEF4 (Rho guanine nucleotide exchange factor 4)
- UBD (ubiquitin like modifier D)
- KLHL21 (kelch like family member 21)
- KLHL40 (kelch like family member 40)
- PRKAA1 (protein kinase AMP-activated catalytic subunit alpha 1)
- KLHL5 (kelch like family member 5)
- CDK2 (cyclin dependent kinase 2)
- CD8A (CD8 subunit alpha)
- CCIN (calicin)
- KLHL14 (kelch like family member 14)
- KLHL33 (kelch like family member 33)
- KBTBD8 (kelch repeat and BTB domain containing 8)
- KLHL10 (kelch like family member 10)
- KLHL27 (kelch like family member 27)
- FMNL1 (formin like 1)
- ENAH (ENAH actin regulator)
- KLHL36 (kelch like family member 36)
- KLHDC1 (kelch domain containing 1)
- KLHL31 (kelch like family member 31)
- KLHL17 (kelch like family member 17)
- HOXB2 (homeobox B2)
- KEAP1 (kelch like ECH associated protein 1)
- KLHDC8B (kelch domain containing 8B)
- KLHL4 (kelch like family member 4)
- IVNS1ABP (influenza virus NS1A binding protein)
- KLHL32 (kelch like family member 32)
- SRC (SRC proto-oncogene, non-receptor tyrosine kinase)
- YLPM1 (YLP motif containing 1)
- EGFR (epidermal growth factor receptor)
- KLHL3 (kelch like family member 3)
- EVL (Enah/Vasp-like)
- UBC (ubiquitin C)
- CSNK2A1 (casein kinase 2 alpha 1)
- KBTBD13 (kelch repeat and BTB domain containing 13)
- DTX3 (deltex E3 ubiquitin ligase 3)
- KLHL24 (kelch like family member 24)
- VARS1 (valyl-tRNA synthetase 1)
- PDE4D (phosphodiesterase 4D)
- PFAS (phosphoribosylformylglycinamidine synthase)
- FASLG (Fas ligand)
- KLHL22 (kelch like family member 22)
- BAG3 (BAG cochaperone 3)
- KBTBD12 (kelch repeat and BTB domain containing 12)
- MSN (moesin)
- KLHL12 (kelch like family member 12)
- MEGF8 (multiple EGF like domains 8)
- ENC1 (ectodermal-neural cortex 1)
- KLHL26 (kelch like family member 26)
- KLHL18 (kelch like family member 18)
- STAT3 (signal transducer and activator of transcription 3)
- KLHL42 (kelch like family member 42)
- KLHL13 (kelch like family member 13)
- VCAM1 (vascular cell adhesion molecule 1)
- ITGA4 (integrin subunit alpha 4)
- SRPK2 (SRSF protein kinase 2)
- KLHL8 (kelch like family member 8)
- KLHL25 (kelch like family member 25)
- MEX3C (mex-3 RNA binding family member C)
- ARHGEF11 (Rho guanine nucleotide exchange factor 11)
- KBTBD2 (kelch repeat and BTB domain containing 2)
- DIAPH1 (diaphanous related formin 1)
- KLHL7 (kelch like family member 7)
- ESR1 (estrogen receptor 1)
- EP300 (EP300 lysine acetyltransferase)
- KLHL35 (kelch like family member 35)
- KLHL2 (kelch like family member 2)
- RAD23B (RAD23 nucleotide excision repair protein B)
- STAT1 (signal transducer and activator of transcription 1)
- ARRB2 (arrestin beta 2)
- GRB2 (growth factor receptor bound protein 2)
- KLHL9 (kelch like family member 9)
- KLHL11 (kelch like family member 11)
- KLHDC10 (kelch domain containing 10)
- RAPH1 (Ras association (RalGDS/AF-6) and pleckstrin homology domains 1)
- WASF1 (WASP family member 1)
- KLHL20 (kelch like family member 20)
- FN1 (fibronectin 1)
- HCFC1 (host cell factor C1)
- VCPIP1 (valosin containing protein interacting protein 1)
- FBXO11 (F-box protein 11)
- KLHDC8A (kelch domain containing 8A)
- EZR (ezrin)
